DAPK3
Homo sapiens, Harmonizome dataset KEA Substrates of Kinases

death-associated protein kinase 3. Death-associated protein kinase 3 (DAPK3) induces morphological changes in apoptosis when overexpressed in mammalian cells. These results suggest that DAPK3 may play a role in the induction of apoptosis. [provided by RefSeq, Jul 2008] (NCBI Entrez Gene Database, 1613)

Link: http://www.ncbi.nlm.nih.gov/gene/1613
Set type: kinase
Association: substrate-kinase associations from low-throughput or high-throughput phosphoproteomics data
Measurement: association by data aggregation

Genes (16):
CAMKK2 CDKN1A DAPK1 DAPK3 H3C1 H3C12 H3C2 MDM2 MYL12B MYL2 MYL9 PPP1R14A PRKCZ RPL13A STX1A TP53
